Organism: Mus musculus
Source: Enrichr library ENCODE Histone Modifications 2015
Set type: genes marked by a histone modification in a cell type, from ChIP-seq
Resource: http://genome.ucsc.edu/ENCODE/downloads.html

Genes (1999):
Fam3c, Appbp2, Tmem258, Prdm1, Xpa, Hnrnph3, Ubap2, Aoc3, Cpeb2, Ifi47, Pgls, Cox6b1, Mirlet7i, Armc6, Slc35f2, Foxp1, Cdk6, Rpp21, Mettl18, Smu1, Dera, Faah, Bkgd, Rpl23a, Slc29a3,
Nmnat3, Ppil3, Avpr1a, Zfp760, 2410006H16Rik, Sirpa, Tigar, Tnrc6a, Nudcd3, Trim23, AU040320, Tmem119, Rpusd3, Psma7, Naip2, Pdlim7, Tbcb, Thoc6, Slc33a2, Nup155, Erap1, Lrp10, Btbd2, Frat1, Rnf166,
Gng11, Wnk1, Tspan31, Mtrf1, 4933432I03Rik, Wdr38, Slc7a4, Mtmr12, Tmem9b, B230217C12Rik, Zfp467, Vhl, Fgd4, Serpinb1b, 1110036E04Rik, Otulin, Ern1, Snx15, Hjurp, Nek1, Rps10, Akr1e1, Gm19522, AI314180, Gpatch2,
Nek9, C2cd5, Pex11b, Slc17a5, Ca2, Urah, Lsm12, Mcph1, Polr1h, 2610306M01Rik, P2ry1, Smdt1, Gdpd5, R3hcc1l, Rnf13, Itfg1, Gm5113, Maged1, Eny2, Snx18, Cspp1, Fut1, P2ry10, Fan1, Zfp983,
Snord52, Rab2b, R3hcc1, Gtf2f2, Tnfrsf18, Nat10, Ehmt2, Tsacc, Wbp4, Chrm2, Mcrs1, Otub1, Uqcc1, Chmp2b, Ebag9, Brpf1, Ccdc191, Nupr1, Hnrnpk, Vps25, Pttg1ip, Zdhhc7, Pex11g, Mir3968, Dnajb14,
Dpagt1, Tollip, Vnn3, Cactin, Tfb1m, Trmo, Sord, Dctn1, Nedd8, Taco1, Hps1, Thap3, Glrx2, Ankrd54, Zfp322a, Dhfr, Cep85l, Stpg2, Morc2a, Cggbp1, Mir99ahg, Stard5, Rapgefl1, Idh3g, Hint3,
AA987161, Frat2, Mir5135, Tmem141, Phf7, Stx5a, Cdyl2, Wdr53, Sema6d, Mapre2, Tmem209, L3mbtl2, Nin, Fbh1, Urgcp, Zfp963, Kank1, Txlng, Snrnp48, Bdp1, Akr1c19, Sdf2, Oxld1, Cachd1, Mob3a,
Tuba1a, Vopp1, Pik3ap1, Mfsd6, F2rl1, Ppp2r1a, Grwd1, Zfp248, Oga, Taok3, Uba7, Ntaq1, Ppp1r3f, Med17, Gtf2a1, Rexo4, Kbtbd7, Galk2, Rsad1, Rpl34, Ccrl2, Soat2, Acat2, Mir199a-1, Cdk17, Slc15a4,
Fam151b, Zfp619, Pigo, Fbxl3, Ttc38, Ndufb11, Acp5, Mrps7, Mrgpre, Zfp14, Nek7, Dusp5, Noxa1, Pik3cb, Slc41a2, Ino80dos, Sem1, Impa1, Dapk3, Lhpp, Zfp866, Lpin1, Ndst2, Ccdc97, Zfp946,
Gm14137, Ndufb2, St3gal6, Rbsn, Top3a, Ywhaz, Ears2, Efr3a, Rexo5, Fam204a, Sugp2, Ubxn2a, Rbm48, Il4i1b, Ptges3l, Synpo2l, Slc43a3, Trappc13, Gna15, Slc7a6, Nsun2, Mageb3, Dkk4, Mgat5, Rsph3b,
Cep15, Yipf6, 4933405D12Rik, Bnip3l, Lta4h, Far1, Rps27rt, Lrmda, Gm13446, Glg1, Golga3, Tmem185b, Plcg1, Lsm2, Ipo13, Scaf8, 9030204H09Rik, Tex30, Zbtb16, 0610039K10Rik, Ppm1g, Runx2, Mir100hg, Sart3, Taf8,
Sfxn5, Iba57, Ppp2r2a, Pole4, Aimp1, Taf5, Yju2b, Gt(ROSA)26Sor, Trio, Slc34a1, Tmem150a, Zdhhc20, Mpp7, Mib1, Eif4enif1, Trpt1, Mid1, Hcfc1r1, Nudt8, Zfyve16, Ncbp1, Hmgn1, Abcb7, Rnaseh2c, Zkscan5,
Map3k7, Arv1, Iftap, Angptl1, Bckdha, Rab3ip, Lig3, Kank2, Batf, Fam53b, Ncoa5, Arap3, Qrich1, Zfp418, Rpp40, Tex22, Gdi1, Irf2bp1, Bola1, Cyp4b1, Ddt, Dld, Exoc8, Mlph, Setmar,
Mir199b, Gga2, Prpf3, Fdxacb1, Tmco4, Siah2, Rab11fip2, Slc75a1, Map2k6, Mrpl58, Ace2, Clec2e, Pi4kb, Dusp4, Aldh6a1, Eef1akmt2, Ttc32, Ubiad1, Phka2, Rnasel, BC053749, Adi1, 4930555B11Rik, Zscan21, Ttc33,
Vars1, Nhej1, Kpna3, Haghl, Rptor, Pyroxd1, Zfp709, Abca9, Rchy1, Nbr1, Chrnb1, Mlst8, Rab4b, Cyp2j9, Ppie, Gcsh, Rabl3, Zfp523, Pld1, Suds3, Slc25a17, Gsr, Tnrc6b, Akap8l, Zfp605,
Plscr3, Mff, Ap4e1, Zfp748, Cenpc1, Cnp, Gsk3b, Ubqln2, Agpat5, Naca, Wdr83, Il17rd, Rbck1, Dock11, BC030870, Srpx2, Pak1ip1, Gabarap, Hpgd, Afg3l1, Pglyrp2, Nrde2, 9430038I01Rik, BC031361, Ipo7,
Umps, Rab27a, Mon1b, Secisbp2, Ndufs8, 4632428C04Rik, Pm20d1, Zmynd15, Nrbp1, Hgf, Slc25a3, Eeig1, Hint2, Pagr1a, Actr1b, Arf3, Cirbp, Tomm34, Casd1, Snrpe, Kbtbd12, Gm10033, Gm20604, Mtbp, Churc1,
Mir5132, 4921524J17Rik, Cntrl, Trim28, Il1rap, Prss32, Cul2, Ints7, 4932441J04Rik, Rps6ka5, Alg14, Tyw5, Btbd9, Vps52, Psma5, Pacs2, Atg10, Ppig, Mir707, Ly96, Sis, Vps35l, Selenoo, Pcgf1, Rpp14,
Dhrs11, Usp1, Ndufc1, Stab1, Gramd2b, Ctsd, Clcn6, Ormdl2, Idi1, Oxa1l, Commd7, Rbms1, 4930465K10Rik, Ldaf1, Nme6, Trp53i13, B4galnt2, Nsun3, Taf5l, Actr5, Amer1, Vps54, Slc11a1, Polr1d, Cd46,
Psmc6, Treml2, Ccr1, Ube2e3, Fhl4, Rmnd5b, Zfp54, Snx12, Sh3tc1, Arpc4, Exoc6b, Prr14, 1700101I11Rik, 2010308F09Rik, Cep41, Acss3, Ifih1, Cse1l, Mrtfb, Eif2d, Rnf216, BC031181, Sla2, Nr1h2, 9330158H04Rik,
Chpf, BC056474, Zfp948, Tacc3, Cdkl2, Cc2d1a, Snora64, Gimap9, Kyat1, Zyx, Snhg17, Phactr4, Rab19, Saal1, Tmx1, Gtf3c2, Mmp15, Slc10a2, Neurl2, Bsdc1, Nck1, Cnpy3, A730008H23Rik, Rnf168, Anapc13,
Ppil1, Ndc1, Cpne1, Rab5b, Lratd1, Gbf1, Trp53bp2, Phactr2, Efcab5, Wdr6, Atf7ip, Ankhd1, Fads2, Nmt1, Tlr2, Gsto2, Cyp4f16, Snora78, Mageh1, 1810030O07Rik, Gfi1, Timm22, 4930453N24Rik, Lrpprc, Maff,
BC026590, Hmgb1, Slc4a1ap, Rbbp8nl, Jam3, Agpat2, Rbm4, 2310011J03Rik, Jrk, Dele1, Arhgef28, Srebf1, Gtf3c1, Nipal4, Cdk7, Cep76, Pccb, Ofd1, Ggt6, Pfas, Rrp36, Dag1, A930007I19Rik, Terc, Rtel1,
Sox13, Pawr, Cwc27, Dhx9, Nudt18, A730017L22Rik, Zfp85, 1110004F10Rik, Mrpl54, Cenpo, Hmga1b, Hscb, Bag6, Ccdc166, Nudt12, Got2, Copb1, Tshz2, Zfp953, Rps6, D630023F18Rik, Fem1b, Slc37a4, Zfp64, Pole2,
Acyp2, Cdc73, Zswim5, Slc35e2, Rabif, Slu7, Zfp787, Zkscan4, Sgcd, Stk38, Pakap, Vps37c, Ahdc1, 2900060B14Rik, Rpl35a, Ndufa8, Psma4, Pick1, H2ax, Lman2, Il34, Psmg4, Fen1, Unc13b, Plekha6,
Cpsf2, Magi2, Fam98b, Pbx1, Srsf7, Ythdc1, Vezt, Wdr12, Mtln, Ctss, Fbxl15, Yeats4, BC096441, Nedd9, Lrrc27, Ska2, S100a1, Arhgef10, BC017158, Higd1a, Mia2, Mtnap1, BC023829, Crebl2, Specc1,
Efcab14, Laptm4b, Dnaaf9, Thg1l, Acbd6, Eno1b, Hmox2, U2af1l4, Dusp3, Pnrc2, Raly, Ticam1, Carf, Hdac8, Rnpc3, Rsbn1, Rwdd2b, AU019823, Smarcad1, Fra10ac1, Khdc4, Ddit4, Mpzl3, Serping1, Emc1,
Gtf2f1, Abhd16a, Armh3, Snapin, Chd2, Naa38, Rpl19, Txk, Cdkn1b, Medag, Mvb12a, Dhx38, Eef1b2, Abl1, Blzf1, Nmt2, Spin4, Gstp2, Alg9, Rhbg, Ahcyl1, Neurl3, Emd, Ppp1r15a, Tmem64,
Rabl6, Rfc1, Dhdh, Vps4a, Arfgef2, Stt3b, Psmd1, Rbm10, Armc8, Utp4, Mir3092, Cfap47, Zfp422, Agfg1, Slc25a38, Rccd1, Stat2, Exo1, Sdha, Ovca2, Eif3c, Zfp952, Med11, Asgr2, Zfp688,
Aifm1, Sult1c2, Coa7, Klhl12, Slfn2, Zbtb45, H2ac22, Ppp1r37, Cd1d1, Zfp383, Mier1, Bmp5, Slc60a2-ps2, Oser1, Psmb4, Ttf1, Degs1, Aldh3a2, Dhodh, Rnf7, Gnpat, Psmd6, Epn2, Rabep2, Exosc8,
Dnajc25, Camkmt, Aptx, 0610040F04Rik, Nudt16, Ogfod3, Uvssa, Spry4, Lrrk1, Nol12, Smim7, Plcb2, Cfb, Nudcd1, Uchl3, Psmb9, Foxred1, Aldh9a1, Bcat2, Acaa2, Shpk, Akr1c14, Pes1, Cage1, Slc39a6,
Tbca, Rnaseh2b, Acvr2a, Stub1, Zfp473, 2900005J15Rik, Zbtb21, Tmem116, Dhx34, Rad52, Ociad1, Ypel5, Rsad2, 3830408C21Rik, Cnbd2, Tmem62, Arpc5l, Slc22a1, Tsc1, Stra6l, 1110038F14Rik, Phf1, Tmem236, Ptcd2, Ndufb7,
Zfp784, Rcan1, Ptgis, Thap6, Dmac2, Coq5, Tut1, Uchl5, Actr6, Rpap2, Echdc1, Slc22a23, Gm16386, Papola, Glcci1, Elp1, Ano7, Rab11a, Uba6, Tnrc6c, Islr, Acads, Zfp410, Ctr9, Tmod3,
Phtf1, Rps14, Cyp27a1, Ccdc138, Pcmtd2, Chsy1, Abcb10, P3h2, Mtcp1, Rbm12, Aox1, Pbdc1, Dpm1, Harbi1, Cdc123, Smap2, Zup1, Spata17, Nup62, Ndufs1, Mettl22, BC021614, Gar1, Otc, Tgoln1,
Ereg, A630001G21Rik, Krt23, Sike1, Urb1, Zbtb14, B230219D22Rik, Rexo1, Zfp408, Ascc2, 9230116N13Rik, 5430405H02Rik, 1600002D24Rik, P2ry12, Usp45, Med1, Brd7, Ces1g, Snx17, Flt1, Zfp868, Fam228b, Cstf2, Mir1a-1hg, Tmub2,
Nipsnap3b, Rps23, Trappc4, Rce1, Edem3, Tspan2, Zfp414, Wac, Gga3, Crim1, Zbtb22, Acvr2b, Pigp, Dhx33, Dennd10, AI427809, Sav1, Slc25a4, Zscan26, Uba2, Ccl4, Zswim9, G3bp1, Tzmp1, Lars1,
Cox16, Acot2, Spsb2, Flad1, Lyrm2, Tor1aip1, Tbl1x, Polr2e, Alg12, Rps27, Pofut2, Mettl14, Mboat7, Rnh1, Ormdl1, Commd10, Tnfsf12, Zfp747l1, Pisd-ps2, Cnot9, Acvr1, Epm2a, Tyrobp, Sumo3, Myg1,
Ube2d2a, AK010878, Ywhaq, Syncrip, Mysm1, Rbm22, Rbm3os, Fam227a, Slc35a3, Mras, Setd2, Cd79b, Elmo3, Dxz4, Psmg1, Psmc5, Hdhd2, Crat, Cth, Ulk2, Cdca4, Nrdc, Gm10549, Ndfip1, Zfp658,
Parg, C87436, Rgs19, Pcdhgc4, Cep162, Zfp644, Setd4, Casp12, Tmem234, Tpd52l2, Aven, Zfp133-ps, Nlrp1b, Agfg2, Bltp3a, Zfp68, Denr, Gm4013, Slc38a6, Eif2s1, Abcb1a, Pramel12, Zfp764l1, Zpbp2, Stat5b,
H2bc7, Mrpl27, Gstt3, Lims2, Psph, Zfyve1, Zfp407, Ppm1b, Pim3, Sh3bp4, Tcf12, Dcps, C920006O11Rik, Nup85, Hdac10, Grb7, Ankle2, Pkp2, Mtor, Zfp142, Zbtb40, Cbll1, A230072C01Rik, Lrrk2, Thada,
Mospd1, Shroom2, Sccpdh, Tldc2, Rbm8a, Hectd1, Cyb5d2, Acot9, 2310010J17Rik, Lrat, Helz, Ccne2, Ift22, Cerk, Rab23, Zfp607b, Naaa, Zfp758, Trip4, Ssr2, Mob1a, Kdm1a, Paip1, Mospd3, Slain1,
Commd5, Mtmr9, Commd3, 6030458C11Rik, Ppp6c, Lyset, Prpf39, Dus2, Dennd4a, Upf3b, Sirt6, H2az2, Tmem237, Med16, Gcfc2, Snapc2, Tmem68, Boc, Spata6, Arhgap35, Lst1, Ube2n, Ttll7, Fam174c, Snx30,
Bysl, Zbed5-ps, Maip1, G6pdx, Aldh16a1, Echdc3, Ubap2l, Rictor, Drg1, Tgfbr2, Polr3d, Rpl14, Cwf19l1, Mkrn1, Cldn34c1, Slfn9, Fntb, Sntb2, Mir1960, Smpd5, Gm4285, Taok1, Fibp, Ahr, Ppp2r3c,
Leng1, Pdp2, 2610008E11Rik, 1700012D01Rik, Slc41a1, Dlat, Zfp389, Ralgapb, Rab10os, Fanci, Exoc1, Eif2ak4, AI607873, Foxo4, Gusb, Mrpl43, Ino80c, Cr1l, Ercc6, Ttc17, Ddx31, RAB1, Antkmt, Rnf5, Atg12,
5830418P13Rik, Dgcr8, St8sia6, Clasp1, Adamts15, Pofut4, Pim1, Mfhas1, Fam131a, Ptar1, Cltb, Mmadhc, Aldh1l1, Med28, Nudt5, Zfp110, Mir762, Mib2, Ipo5, Eps8l2, Kcnj13, Acss2, Rnf141, Rfxap, Pfkfb3,
Zmiz2, Tbl2, Dmap1, Gnb2, Rad51, Shroom3, 9230102K24Rik, Rheb, Tbc1d20, Eif2b1, Mien1, Mad2l2, Uvrag, B3glct, Vti1a, Isyna1, Ndufa2, Panx1, Krtcap2, Rps27a, Slc31a2, Ltc4s, Dock8, Cs, Batf2,
Tubd1, Kpnb1, Cope, Gosr2, 2810025M15Rik, Helb, 2310030G06Rik, Smim13, Gnl2, Chst15, Papolg, Tpm2, Uros, Nfkbiz, Mrpl33, Frs2, Cav2, Mocs3, Tead4, Pomk, Atpsckmt, Ctc1, Tmbim4, Snord49b, Mmgt1,
Csnk1a1, Gm12250, Emilin1, Cln8, Parp2, Fbxw11, Zdhhc1, Nckap1l, Calhm6, Rfc3, Thoc2, Eed, Tjp1, Ppcs, Def8, Thtpa, Mir5100, Pipox, Trdmt1, Vrk3, Ube2r2, Copa, Sms, Mvb12b, Snord104,
Slf1, Trim41, Mrpl57, Spata6l, Msmo1, Scrn2, Polr3f, Pop7, Zfp507, Ttc1, Ring1, Tial1, Zfp961, 6230400D17Rik, Magoh, Imp3, Rft1, Sugp1, Hilpda, Nr1h3, Fam32a, AF251705, Mrrf, Gbe1, Cfap96,
Tpcn1, Txlna, Spns1, Tor2a, Tnpo3, Jmjd4, Creb3l2, Myo9a, Eif1ad, Snord55, Larp4b, Kcnj8, Cyp20a1, Klhl6, Ints12, Dmac2l, Nos2, Cyp3a11, Nol7, 4930406D18Rik, Epb41l4aos, Bhlhe41, Btbd8, Selenow, Dync1li1,
Sdc2, Tmcc1, Ugt2b34, Rab18, Plekha1, Fv1, Stxbp5, Mmp10, Asns, Ctbs, Igsf10, 9130008F23Rik, Slc14a1, Exosc6, Orc6, Ifi27l2b, Creb3l4, Mirt2, Nop58, Fbxl12os, Zfp764, Arf2, Whrn, Pgap3, Leng8,
Tnfaip2, Elp6, Gca, Nagk, Tinf2, AI316807, Zfp397, Ift70b, Tbc1d4, Noct, Ddx23, Ascc1, Lpcat1, Socs4, Mir199a-2, Prpf38b, Atrip, Manea, Mrc2, Adgrg1, Pros1, Fkbp3, Mir1893, Itga9, Agk,
Osbpl7, Pigb, Sf3a3, Rpf1, Glmn, Tep1, Adnp2, Cald1, Fkbpl, Pxmp4, Bub3, Ift70a1, Fastkd3, Gstm3, Mrpl42, Cdkal1, Slc35d1, Bud23, Npat, Hsd3b7, Fasn, Fas, Ago1, Sult1a1, Ubl3, Pde12,
Rab17, Rnf10, Aldh4a1, Rmi1, Eln, Tmem14a, Gspt1, Zfp266, Ms4a4d, 1110006O24Rik, Kifbp, Ggnbp2, Tbce, Mansc1, Bmi1, Nt5c, Atp5mc3, Slc35b3, Tacc2, Zfp882, Tm9sf4, Ccl9, Snip1, BC021891, Suclg1,
Zc3h13, Synj1, Zfp873, Gm3230, Sars2, Slc25a14, Whamm, Angptl4, Selenop, Mfsd6l, 1810009A15Rik, D330023K18Rik, Tmem184a, Atp6v1h, Wdr82, Ptpra, Naa16, Polr3gl, Golm1, Sdhaf4, 1700065D16Rik, Sros1, Zfp956, Sys1, Ecm1,
Polr2i, Commd1, Ccl26, Tpgs2, Tnfsf15, Nelfa, Clcn4, Gstp1, Pdik1l, Fkbp7, Zbp1, Pdss1, Zhx3, Nipal2, Arl6, Anapc15, Fsaf1, Tuba1c, Ubxn8, Farp1, Zc3hav1, Tgfbrap1, Dym, Grina, Dnajc10,
Yju2, Zwilch, Ss18, Crlf2, Hps5, Znrf1, Rom1, BC003331, BC005561, Slc25a53, Dvl2, Eaf2, Ptpn4, Ppp1r12a, Mlh3, Lif, Endod1, Cers6, Kpna4, LOC100503496, Zfp13, Accs, Lyl1, Fbxo38, Camsap2,
Abcc9, Gnpda2, Smarcal1, Zfp938, Gpx7, Fbxl4, Atosb, Fbrsl1, Gm10638, Pde8b, Zfp637, Pcmt1, Itfg2, Xrcc5, Lsm14b, Ttll4, Minpp1, Dnajc17, C1rl, Sepsecs, Nans, Zfp60, Nat8f5, Toe1, Gm2518,
Ghdc, Mrs2, Syne3, Parp11, Ndufa7, Snhg18, Gstm6, Zfp746, Susd1, Otud4, Pcid2, Hemgn, Snrnp35, Ralgps1, Kmo, Flt3l, B930059L03Rik, Lrrc20, Tceanc2, AY074887, Psmd10, A530046M15Rik, Gmeb2, Mrps5, B4galt1,
Galnt4, Ccdc90b, Tec, Sec61g, Resf1, Crls1, Arhgap25, Tgfbr1, Camk2g, Tmem170b, Ntmt1, Gm6787, Cdk20, Zbtb42, Mturn, Fendrr, Usp7, Arpc3, Gba2, C330013E15Rik, Btbd3, Ndufb3, Krt222, Sertad3, Sgf29,
Usp10, Rnf111, Cpne2, Paf1, Gfod2, Zfp384, Rab26os, Med21, Dlg1, Rpl21, Polh, Galnt10, 1700096K18Rik, Sowahc, Zfp386, Derl1, Ing5, Cbx1, Elf1, Sirt4, Prxl2a, Clhc1, Ube2d-ps, Vps51, Alg2,
Thap7, BC051142, Ctse, Vma22, Snd1, Rpl10a, Gabarapl1, Pih1d2, Tmem260, Ercc1, Odf2l, Nup214, Babam2, Rgp1, Zc3hc1, Nudt14, Zfp707, Eloc, Zmynd12, Sdcbp2, Smim30, P2ry14, Ubap1, Stkld1, Apc,
H2ac25, Il18, Cst7, Plaa, Ppp6r1, Pstpip1, Gm16062, Zranb2, Tmem127, Ptgs2os, Klhl28, Platr26, Sigmar1, Ppp2r3a, Wdr41, Tmem214, 2010109A12Rik, Pkia, Lemd3, Kptn, Msh3, Rnf6, Mbd1, Gm5464, Npas2,
Napg, Vti1b, Tlcd4, Cnnm2, Ifit1bl2, Osgepl1, Pdap1, Hus1, Mettl4, Gins1, Zc3h11a, Senp1, BC020402, Eif2b2, Dync1li2, Prpsap2, Surf1, Nsun6, Nubp1, Baz2b, Lsm3, Mre11a, Dscc1, Utp6, Sh2b3,
Cog3, Mcm3ap, Mtr, H2bc15, Dph6, Phlpp1, Tmem252, Armcx1, Ndufv1, Knl1, Smcr8, Eif5b, Eif2s3x, Caprin1, Cnst, AI480653, Nenf, Xpo1, Gk5, Edc3, Rxrb, Rassf9, 1810044D09Rik, Aldh2, Gsta4,
Dpy19l1, Chrac1, Il27, Ttc39b, Mir3077, Zfp712, Krcc1, Kat5, Ptpn21, Cog5, Sfswap, Sppl2a, Ube2m, Slc9a9, Casp8ap2, Phospho2, Pts, Ywhab, Ap3m1, Rad23a, Fyn, Smc2, Nod1, Ino80b, Dhx16,
Mtif3, Scaf4, Stoml2, Cyp2r1, Dnaaf10, Crcp, Dcp1b, 4933404O12Rik, Srxn1, Tlr4, Prkcsh, Zfp446, Atp2c1, Trp53inp2, Ssr3, Stamos, Dennd4c, Tor1b, Gpr157, Lbr, Capn10, Dido1, 4930428O21Rik, Cxcl9, Dusp11,
Psmd12, Ubxn4, Snhg6, 2810002D19Rik, Hook1, Nemf, Zfp715, 0610040B10Rik, Hnrnph2, Dnajb4, Atf6, Brpf3, Tm4sf20, Nol8, 1700056E22Rik, Gpn3, Mrpl48, Ttc8, Atp6v1e1, Dnajc4, Lars2, Rps26, Polr3b, Zdhhc3, Fut8,
Coq7, Gnb4, Nrip1, Fuom, Ndufb10, Ufm1, Chd4, Dedd, Btd, Chtf8, E2f5, Pgghg, Lyn, Prr15, Shroom1, Atm, Amz2, Fmr1os, Rpn2, Rabggta, Prkar1a, Fbp2, Prr14l, Cyb561d1, Skap2,
Rxylt1, Kdm4a, Ccdc93, Nr3c2, Arfgap2, Gm5485, Enox2, Jkamp, Gdap2, AI467606, Mkln1, Ergic2, Galnt11, Grap, Cisd1, Nop53, Metrnl, Gabpb2, Phpt1, Ptcd3, Chchd4, Pex26, Pggt1b, Pih1d1, Arcn1,
Orc5, Kidins220, Nlrp1a, Ttc16, Nup50, Tmem50a, Trpc4ap, Brca2, Rpain, Dhx30, Snx32, Gprasp3, Myo5a, Fancf, Phkb, Hadha, Pcsk7, Sh3bgr, Bbs2, Dock6, Bloc1s3, Mblac1, Hoxa3, Commd2, Commd6,
4732416N19Rik, Zbtb33, Rora, Zc3h12c, Bccip, Psmb1, Kat6a, Sfr1, Kdm5c, Ccl3, Cacnb2, Adsl, Bscl2, Cenpk, Eif5a, Zbtb3, Hdlbp, Lcp2, Rab1b, Kat2b, Gemin8, Nprl3, Cox4i1, Prps2, Ccdc117,
Rnf138, Mppe1, Tab1, Chpf2, Cipc, Cisd2, Sfpq, Cramp1, Zfp945, Cuta, Sdf4, Ccnh, Spata2, Cd300a, Ccnt1, Dglucy, Pigyl, Opn3, Trim27, Rbm26, 1810021B22Rik, Ing3, Id4, Snrnp200, Sec24b,
Atp5mj, Slc49a4, Eme1, Myo7b, Vcf2, Marchf8, Atp5mc2, Pfdn5, Tspan14, Zfp26, Dusp12, Scyl2, Ybey, Flcn, Usp15, Map3k2, Chchd7, Dgkb, Abhd14b, Zeb2os, Nkiras2, Mrpl16, Bmp8a, Ythdc2, Nckipsd,
Hpgds, Pi4ka, Mmp7, Zfp426, 2410002F23Rik, Spcs1, Eef1d, Snapc5, Arl5c, Topors, Slc9a3, Man2c1, Gm12359, Slfn8, Gtpbp3, Rprd2, Rab29, Tbl3, Zfp668, Tmem18, Vnn1, Zfp563, Atxn10, Cyp51, Brd9,
Dnajb6, Ocel1, Tmt1a, Stap1, Atf7, Gatc, Ammecr1, BC027231, Nphp4, H2ac8, Slx4ip, Fam241a, Lrrc8c, Adamdec1, Tpr, Casp4, Hoxa4, Tent4b, Nt5dc1, Creg1, Rbm43, Sytl1, Pan2, Cfap119, Surf2,
Ptpmt1, Mettl3, Zfp457, Tox4, Tmem128, Hspa4l, Vrk2, Taf9, Adat2, Fbxo7, Zfyve19, Serpinb9, Art4, Smc2os, Bicc1, Vps33a, 2010106C02Rik, Rnf169, Hexa, Pex11a, Fzr1, Vps28, Snrpd1, Armc10, Gnai3,
Stn1, Fdx1, Supt7l, Psmg3, Rsu1, Borcs8, Nr5a2, Wdr7, Mul1, Helq, Psmg2, Fibin, Dtd2, Ghr, Crppa, Adora2b, Ice2, Riok1, Pura, Ros1, Myl12a, Snrnp70, Nemp2, Ap5b1, Cep72,
Mto1, Rpl34-ps1, Eftud2, Mettl16, Lair1, Rps9, Slc37a2, Nup205, Slc51b, Vav2, Dusp22, C1qtnf2, Hddc2, 4732491K20Rik, B130034C11Rik, Gm10432, Aco1, Fam50b, Kansl2, Tfpt, Mkks, Hopx, Gatad1, Stk4, Mbtps1,
Zfhx3, 1700120C14Rik, Otud7b, Exosc10, Lca5, Telo2, Bmper, Rsl1, Cyp17a1, Mvp, Dpp8, Zfp317, Rufy1, Mrpl11, Aars1, Snx16, Clec2d, Sumo1, Il22ra1, Brf1, Hnrnpd, Avl9

Set: H3K27ac small intestine mm9
